microRNA set: elastin catabolic process (GO:0060309)
Species: Homo sapiens
Database: miEAA, GO Annotations indirect mature

microRNAs (2):
hsa-miR-145-5p, hsa-miR-30a-5p
